cellular response to cisplatin (GO:0072719)
Mus musculus, miEAA, GO Annotations indirect mature

microRNAs (5):
- mmu-miR-24-3p
- mmu-miR-15a-5p
- mmu-miR-297a-5p
- mmu-miR-324-3p
- mmu-miR-541-5p
